# autosomal dominant nonsyndromic deafness 4A

Organism: Rattus norvegicus
Source: Alliance of Genome Resources disease annotations
Evidence codes: IEA electronic annotation

An autosomal dominant nonsyndromic deafness that is characterized by postlingual onset with flat or gently sloping hearing audioprofiles and has material basis in mutation in the MYH14 gene on chromosome 19q13.33.

Associated genes (2):
- Ceacam16 (CEA cell adhesion molecule 16, tectorial membrane component): implicated via orthology, IEA based on Ceacam16 (Mmu)
- Myh14 (myosin heavy chain 14): implicated via orthology, IEA based on MYH14 (Hsa)

Identifier: DOID:0110573
Synonyms: autosomal dominant deafness 4A; AUTOSOMAL DOMINANT NONSYNDROMIC HEARING LOSS 4A; DFNA4A
Parent terms: is a autosomal dominant nonsyndromic deafness
